Relations of Homo sapiens MLF1 in curated interaction databases, through Pathway Commons

MLF1 interacts with AARSD1 (IntAct/BioGRID) [PMID 25036637, 28514442, 33961781]; ACACB (BioGRID) [PMID 33961781]; AKAP11 (IntAct/BioGRID) [PMID 26186194, 28514442, 33961781]; ALMS1 (IntAct/BioGRID) [PMID 26186194, 28514442, 33961781]; ANKRD13A (BioGRID) [PMID 33961781]; APOB (BioGRID) [PMID 26186194]; ARAF (IntAct) [PMID 25036637]; ATG2B (IntAct/BioGRID) [PMID 26186194, 28514442, 33961781]; ATXN1 (IntAct/BioGRID) [PMID 25959826]; BAG1 (IntAct) [PMID 25036637]; BAG2 (IntAct/BioGRID) [PMID 25036637, 33961781]; BAG3 (IntAct) [PMID 25036637]; BAG4 (BioGRID) [PMID 33961781]; BAG5 (BioGRID) [PMID 33961781]; BLTP2 (BioGRID) [PMID 33961781]; BORCS8 (BioGRID) [PMID 33961781]; BRCA2 (IntAct/BioGRID) [PMID 26186194, 28514442, 33961781]; BUB1 (IntAct/BioGRID) [PMID 26186194, 28514442, 33961781]; C6orf141 (BioGRID) [PMID 33961781]; CALCR (IntAct) [PMID 25036637]; CALU (IntAct) [PMID 25036637]; CCDC88A (IntAct/BioGRID) [PMID 26186194, 28514442, 33961781]; CDC16 (IntAct/BioGRID) [PMID 28514442, 33961781]; CDK5RAP2 (IntAct/BioGRID) [PMID 26186194, 28514442, 33961781]; CENPU (BioGRID/HPRD) [PMID 15116101].
MLF1 interacts with CEP295 (IntAct/BioGRID) [PMID 28514442, 33961781]; CLCN2 (IntAct) [PMID 25036637]; COP1 (BioGRID) [PMID 29296815]; COPS3 (BIND/BioGRID/HPRD) [PMID 15861129]; CRAT (IntAct) [PMID 25036637]; CRYBG3 (IntAct/BioGRID) [PMID 26186194, 28514442]; DIABLO (BioGRID) [PMID 32877691]; DNAJB1 (BioGRID) [PMID 33961781]; DNAJB2 (IntAct/BioGRID) [PMID 25036637, 33961781]; DNAJB4 (BioGRID) [PMID 33961781]; DNAJB6 (IntAct/BioGRID) [PMID 23414517, 25036637, 26186194, 33961781]; DNAJB8 (IntAct/BioGRID) [PMID 26186194, 28514442, 33961781]; DNAJC13 (IntAct/BioGRID) [PMID 27173435]; DSN1 (IntAct/BioGRID) [PMID 26186194, 28514442, 33961781]; DUSP16 (BioGRID) [PMID 27432908, 33961781]; DYNC1I2 (BioGRID) [PMID 28718761]; EDRF1 (IntAct/BioGRID) [PMID 27173435]; EIF2AK4 (IntAct) [PMID 25036637]; EIPR1 (IntAct) [PMID 25036637]; EPB41L2 (IntAct/BioGRID) [PMID 28514442]; ERBB2 (IntAct) [PMID 25036637]; ERCC3 (IntAct) [PMID 25036637]; ERCC6L (IntAct/BioGRID) [PMID 26186194, 28514442, 33961781]; ETF1 (IntAct) [PMID 25036637]; EXPH5 (BioGRID) [PMID 33961781].
MLF1 interacts with FAM83H (IntAct/BioGRID) [PMID 26186194, 28514442, 33961781]; FBH1 (IntAct) [PMID 25036637]; FKBPL (IntAct) [PMID 25036637]; FYB2 (IntAct/BioGRID) [PMID 27173435]; GET4 (IntAct) [PMID 25036637]; GNA15 (IntAct) [PMID 25036637]; GNAZ (IntAct) [PMID 25036637]; GNB1 (IntAct) [PMID 25036637]; GNB2 (IntAct) [PMID 25036637]; GNB5 (IntAct) [PMID 25036637]; GPRC5B (BioGRID) [PMID 33961781]; GRIK5 (IntAct/BioGRID/HPRD) [PMID 16169070]; GRK6 (IntAct) [PMID 25036637]; GTF2IRD2 (IntAct) [PMID 25036637]; GTF3C5 (IntAct) [PMID 25036637]; HAUS6 (IntAct/BioGRID) [PMID 26186194, 28514442, 33961781]; HAUS8 (IntAct/BioGRID) [PMID 26186194, 28514442, 33961781]; HAX1 (IntAct/BioGRID) [PMID 25036637, 32877691, 33961781]; HDAC6 (IntAct) [PMID 25036637]; HEATR5B (BioGRID) [PMID 26186194, 33961781]; HERC1 (BioGRID) [PMID 26186194]; HERC2P9 (BioGRID) [PMID 33961781]; HSPA8 (BioGRID) [PMID 33961781]; HSPB8 (BioGRID) [PMID 33961781]; HUS1B (IntAct) [PMID 25036637].
MLF1 interacts with HYPK (BioGRID) [PMID 23272104]; IFT56 (BioGRID) [PMID 33961781]; IRF2BP1 (IntAct/BioGRID) [PMID 27173435]; IRS4 (IntAct) [PMID 25036637]; ISG15 (BioGRID) [PMID 34599178]; KCNE3 (BioGRID) [PMID 33961781]; KCNJ11 (IntAct) [PMID 25036637]; KIF11 (IntAct/BioGRID) [PMID 26186194, 28514442, 33961781]; KIF20B (IntAct/BioGRID) [PMID 28514442]; KIR2DL1 (BioGRID) [PMID 33961781]; KIR2DL4 (BioGRID) [PMID 33961781]; KLHL38 (IntAct) [PMID 25036637]; KNG1 (BioGRID) [PMID 33961781]; KNL1 (IntAct/BioGRID) [PMID 26186194, 28514442, 33961781]; MAGEA11 (IntAct/BioGRID/HPRD) [PMID 16189514, 26871637, 31515488]; MAGEA9 (BioGRID) [PMID 33961781]; MAGEA9B (BioGRID) [PMID 33961781]; MAP1B (BioGRID) [PMID 26186194, 33961781]; MCM5 (IntAct) [PMID 25036637]; MCM7 (IntAct) [PMID 25036637]; MEOX2 (BioGRID) [PMID 26871637]; MLF2 (IntAct) [PMID 25036637]; MOS (IntAct) [PMID 25036637]; MRAP2 (BioGRID) [PMID 33961781]; NDC80 (IntAct/BioGRID) [PMID 28514442, 33961781].
MLF1 interacts with NLRP12 (IntAct) [PMID 25036637]; NMT1 (IntAct/BioGRID) [PMID 27173435]; NPAS1 (BioGRID) [PMID 33961781]; NR1H3 (IntAct) [PMID 25036637]; NRBP1 (BioGRID/HPRD) [PMID 12176995, 33961781]; NRSN1 (BioGRID) [PMID 33961781]; NUDCD3 (IntAct) [PMID 25036637]; OTUD3 (BioGRID) [PMID 33961781]; PDE4DIP (IntAct/BioGRID) [PMID 26186194, 28514442, 33961781]; PLEC (IntAct/BioGRID) [PMID 28514442]; PMF1 (IntAct/BioGRID) [PMID 28514442]; PPP6R3 (BioGRID) [PMID 33961781]; PRELID2 (BioGRID) [PMID 33961781]; PRKACB (IntAct/BioGRID) [PMID 26186194, 28514442, 33961781]; PRKACG (IntAct/BioGRID) [PMID 28514442]; PRKAR1B (IntAct/BioGRID) [PMID 26186194, 28514442, 33961781]; PRMT6 (BioGRID) [PMID 33961781]; PROZ (IntAct/BioGRID) [PMID 28514442, 33961781]; PSEN1 (IntAct/BioGRID) [PMID 25959826]; PSMD2 (IntAct) [PMID 25036637]; PSMD3 (IntAct) [PMID 25036637]; PTGES3L-AARSD1 (IntAct/BioGRID) [PMID 25036637, 28514442, 33961781]; RABGAP1L (IntAct/BioGRID) [PMID 28514442, 33961781]; RAD51 (IntAct) [PMID 25036637]; RAF1 (IntAct) [PMID 25036637].
MLF1 interacts with RCN1 (IntAct) [PMID 25036637]; RCN2 (IntAct) [PMID 25036637]; REC8 (IntAct) [PMID 25036637]; RELL2 (BioGRID) [PMID 33961781]; RGPD5 (BioGRID) [PMID 26186194]; RGPD6 (BioGRID) [PMID 26186194]; RIPK1 (IntAct/BioGRID) [PMID 26186194, 28514442, 33961781]; SCARA3 (BioGRID) [PMID 33961781]; SETDB1 (IntAct) [PMID 25036637]; SIM2 (IntAct) [PMID 25036637]; SIRT6 (IntAct) [PMID 25036637]; SKP2 (IntAct) [PMID 25036637]; SLC14A2 (BioGRID) [PMID 33961781]; SLC25A12 (BioGRID) [PMID 32877691]; SMARCD2 (IntAct) [PMID 25036637]; SOHLH1 (BioGRID) [PMID 33961781]; SPC24 (IntAct/BioGRID) [PMID 26186194, 28514442]; STK11 (IntAct) [PMID 25036637]; STUB1 (IntAct/BioGRID) [PMID 25036637, 33961781]; SYNRG (IntAct/BioGRID) [PMID 26186194, 28514442, 33961781]; TANK (IntAct/BioGRID) [PMID 30561431]; TARBP2 (BioGRID) [PMID 26186194]; TBCE (IntAct/BioGRID) [PMID 27173435]; TDRD3 (BioGRID) [PMID 29395067]; TDRD9 (IntAct) [PMID 25036637].
MLF1 interacts with TET3 (IntAct) [PMID 25036637]; TFDP3 (IntAct) [PMID 25036637]; THSD4 (IntAct/BioGRID) [PMID 28514442, 33961781]; TLR7 (IntAct) [PMID 25036637]; TMEM74 (BioGRID) [PMID 33961781]; TNFRSF1B (BioGRID) [PMID 33961781]; TNIP1 (IntAct/BioGRID) [PMID 30561431]; TNIP2 (IntAct/BioGRID) [PMID 30561431]; TP73 (BioGRID) [PMID 26186194, 33961781]; TRAF2 (IntAct/BioGRID) [PMID 30561431]; TRIM17 (IntAct) [PMID 25036637]; TRIM43 (IntAct) [PMID 25036637]; TRO (IntAct/BioGRID) [PMID 26186194, 28514442, 33961781]; TSHR (IntAct/BioGRID) [PMID 28514442, 33961781]; TUBB1 (IntAct) [PMID 25036637]; USP18 (IntAct) [PMID 25036637]; WASHC2A (IntAct/BioGRID) [PMID 26186194, 28514442]; WNK1 (IntAct/BioGRID) [PMID 28514442]; YWHAE (IntAct) [PMID 22151054]; YWHAZ (HPRD) [PMID 12176995]; ZBED4 (IntAct) [PMID 25036637]; ZC3H7B (IntAct) [PMID 25036637]; ZWINT (IntAct/BioGRID) [PMID 26186194, 28514442, 33961781].